Set: RABGAP1L-DT
Species: Homo sapiens
Database: Enrichr library lncHUB lncRNA Co-Expression
Set type: genes whose expression correlates most with the named gene across public RNA-seq samples
Resource: https://amp.pharm.mssm.edu/lnchub/

Genes (100):
- ATP5MGL (ATP synthase membrane subunit g like)
- ATOX1 (antioxidant 1 copper chaperone)
- GNGT2 (G protein subunit gamma transducin 2)
- RPLP2 (ribosomal protein lateral stalk subunit P2)
- GCHFR (GTP cyclohydrolase I feedback regulator)
- CD83 (CD83 molecule)
- WAS (WASP actin nucleation promoting factor)
- NCF1 (neutrophil cytosolic factor 1)
- STAG3 (STAG3 cohesin complex component)
- TFEB (transcription factor EB)
- LSM6 (LSM6 homolog, U6 small nuclear RNA and mRNA degradation associated)
- ELL3 (elongation factor for RNA polymerase II 3)
- BATF (basic leucine zipper ATF-like transcription factor)
- NDUFAF8 (NADH:ubiquinone oxidoreductase complex assembly factor 8)
- CSK (C-terminal Src kinase)
- SHLD1 (shieldin complex subunit 1)
- CXCR5 (C-X-C motif chemokine receptor 5)
- KLHL6 (kelch like family member 6)
- ZC3H12D (zinc finger CCCH-type containing 12D)
- SLC25A19 (solute carrier family 25 member 19)
- DUS2 (dihydrouridine synthase 2)
- PAX5 (paired box 5)
- MND1 (meiotic nuclear divisions 1)
- CDC26 (cell division cycle 26)
- CCDC167 (coiled-coil domain containing 167)
- MAP4K1 (mitogen-activated protein kinase kinase kinase kinase 1)
- SEPTIN1 (septin 1)
- CD27 (CD27 molecule)
- CD40 (CD40 molecule)
- SLX9 (SLX9 ribosome biogenesis factor)
- IL40 (interleukin 40)
- IGFLR1 (IGF like family receptor 1)
- CENPM (centromere protein M)
- SH2B2 (SH2B adaptor protein 2)
- ZBTB32 (zinc finger and BTB domain containing 32)
- CD80 (CD80 molecule)
- BLK (BLK proto-oncogene, Src family tyrosine kinase)
- LIMD2 (LIM domain containing 2)
- TSLIG1 (tRNA splicing ligase complex subunit 1)
- MED18 (mediator complex subunit 18)
- PLA2G2D (phospholipase A2 group IID)
- IRF8 (interferon regulatory factor 8)
- SHISA8 (shisa family member 8)
- IL21R (interleukin 21 receptor)
- SIT1 (signaling threshold regulating transmembrane adaptor 1)
- SPMIP7 (sperm microtubule inner protein 7)
- AIM2 (absent in melanoma 2)
- FCRL3 (Fc receptor like 3)
- LTB (lymphotoxin beta)
- AICDA (activation induced cytidine deaminase)
- ANP32D (acidic nuclear phosphoprotein 32 family member D)
- BFSP2 (beaded filament structural protein 2)
- RPS19 (ribosomal protein S19)
- HMHB1 (histocompatibility minor HB-1)
- BCL2A1 (BCL2 related protein A1)
- PTPRCAP (protein tyrosine phosphatase receptor type C associated protein)
- MEF2B (myocyte enhancer factor 2B)
- SP140 (SP140 nuclear body protein)
- SHISAL2A (shisa like 2A)
- FRG1 (FSHD region gene 1)
- RPA3 (replication protein A3)
- TNFRSF13B (TNF receptor superfamily member 13B)
- PTTG2 (pituitary tumor-transforming 2)
- HCST (hematopoietic cell signal transducer)
- NFKBIE (NFKB inhibitor epsilon)
- FUT7 (fucosyltransferase 7)
- CD19 (CD19 molecule)
- TZMP1 (transition zone microprotein 1)
- ST20 (suppressor of tumorigenicity 20)
- BORCS8-MEF2B (BORCS8-MEF2B readthrough)
- GCSAM (germinal center associated signaling and motility)
- GTSF1L (gametocyte specific factor 1 like)
- RELB (RELB proto-oncogene, NF-kB subunit)
- POLD4 (DNA polymerase delta 4, accessory subunit)
- MFSD2B (MFSD2 lysolipid transporter B, sphingolipid)
- TNFRSF13C (TNF receptor superfamily member 13C)
- SASH3 (SAM and SH3 domain containing 3)
- MRPL52 (mitochondrial ribosomal protein L52)
- MS4A1 (membrane spanning 4-domains A1)
- POU2AF1 (POU class 2 homeobox associating factor 1)
- SH2D2A (SH2 domain containing 2A)
- CLECL1 (C-type lectin like 1)
- ISG20 (interferon stimulated exonuclease gene 20)
- DTX1 (deltex E3 ubiquitin ligase 1)
- CD72 (CD72 molecule)
- NUDT1 (nudix hydrolase 1)
- IZUMO4 (IZUMO family member 4)
- DNAJC17 (DnaJ heat shock protein family (Hsp40) member C17)
- CORO1A (coronin 1A)
- TIMM8A (translocase of inner mitochondrial membrane 8A)
- VPREB3 (V-set pre-B cell surrogate light chain 3)
- TIPE2 (TNF alpha induced protein 8 like 2)
- SNX11 (sorting nexin 11)
- KBTBD8 (kelch repeat and BTB domain containing 8)
- EBI3 (Epstein-Barr virus induced 3)
- CNR2 (cannabinoid receptor 2)
- LTA (lymphotoxin alpha)
- DNAJC5B (DnaJ heat shock protein family (Hsp40) member C5 beta)
- ICAM3 (intercellular adhesion molecule 3)
- RHOH (ras homolog family member H)
